axon initial segment
Homo sapiens, Harmonizome dataset COMPARTMENTS Text-mining Protein Localization Evidence Scores

Portion of the axon proximal to the neuronal cell body, at the level of the axon hillock. The action potentials that propagate along the axon are generated at the level of this initial segment. (Gene Ontology, GO_0043194)

Set type: cellular component
Association: protein-cellular component associations from automated text-mining of biomedical literature
Measurement: association by text-mining

Genes (177):
ANK3, SPTBN4, SCN8A, NFASC, PVALB, KCNQ2, KCNQ3, SLC6A1, KCNA2, FGF14, SLC17A5, MARCHF7, NAV1, NRCAM, ANK2, SCN2A, ANK1, ADGRG2, GAD2, KCNA1, AACS, RNASE10, ROS1, CST8, CALB1,
CELF4, CLU, ETV4, HPGDS, KCNQ5, CALB2, GPHN, FGF12, CCK, CST11, KCNA6, SCN1A, SCHIP1, TNR, KCNC1, KCNB2, ETV5, AQP9, NLGN2, CPNE6, TAP1, SCN2B, SORBS3, PHTF1, ARHGEF9,
L1CAM, CST4, CLDN10, MESP2, DEFB126, ADAM7, ZNF91, ATP6V1E1, BCAN, SYNPO, ESR2, SCN3A, LCN8, MRRF, MFGE8, CLTC, CNTN2, ZIC4, CPSF4, NFKBIZ, AR, KIF5C, NR6A1, FOXD3, RTCB,
ESR1, FGF11, PLAAT5, CNTNAP1, SST, CA2, SERBP1, HEXB, SLCO4C1, PROM2, SHBG, DHRS2, ARAF, CERKL, NVL, SLC12A1, FGF17, AASS, HTR1A, FGF13, DOCK7, DUSP6, KCNC2, SCN1B, BIN1,
MFRP, MESP1, HEXA, RELN, ETV1, HCN1, NCALD, NAV2, LINGO1, UBE2E1, GABBR1, PANX3, GAD1, DNAH8, KCNA4, SCN4A, FOXA3, LGR4, SIN3B, ADAM28, SPAG11A, SLC1A7, SLC34A2, RBP1, SCN10A,
RHBG, KCNC4, FGF1, FOXA2, SPAG11B, TBR1, CSAD, MEGF6, HSD17B6, TH, GYG1, SLC17A6, CLDN8, ADAM22, DLG4, CLCN2, ANXA6, NEUROG2, KIF5B, SLC32A1, DUSP5, LCN2, GOLIM4, SPTBN2, GPER1,
CABP1, ELAVL4, RHCG, PAF1, NFKBIA, SPTB, CA3, STXBP1, SOX1, GRIN2B, KCNQ1, TJP1, SCTR, GPX5, KRT5, SLC6A6, NPS, LGI1, LALBA, IMMT, UNK, ZFX, PTGDS, CACNA1G, PTPRF,
ELAVL2, B4GALT1
